# congenital disorder of glycosylation Iy

Organism: Danio rerio
Source: Alliance of Genome Resources disease annotations
Evidence codes: IEA electronic annotation

A congenital disorder of glycosylation I that is characterized by neurologic abnormalities (global developmental delay in language, social skills and fine and gross motor development, intellectual disability, hypotonia, microcephaly, seizures/epilepsy), facial dysmorphism (deep set eyes, large ears, hypoplastic vermillion of upper lip, large mouth with widely spaced teeth), feeding problems often due to chewing difficulties and aversion to food with certain textures, failure to thrive, gastrointestinal abnormalities (reflux or vomiting) and strabismus and has material basis in hemizygous mutation in the SSR4 gene on chromosome Xq28.

Associated genes (1):
- ssr4 (signal sequence receptor, delta): implicated via orthology, IEA based on SSR4 (Hsa)

Identifier: DOID:0080574
Synonyms: CDG1Y; CDG IY; CDGIy; congenital disorder of glycosylation 1y; congenital disorder of glycosylation type 1Y; congenital disorder of glycosylation, type Iy
Parent terms: is a congenital disorder of glycosylation type I; is a X-linked recessive disease
